Organism: Xenopus tropicalis
Source: Gene Ontology annotations
Aspect: biological process
Evidence codes: IBA biological aspect of ancestor; IEA electronic annotation

Genes annotated directly (1):
- ptgr2: acts upstream of or within, IEA | involved in, IBA

Genes annotated directly: involved in, IBA (5):
LOC100485344, ptgr1.3, ptgr1.2, hpgd, ptgr1

Further genes annotated to more specific terms (7):
prxl2b, ptges, ptges2, ptges3, ptgis, ptgs1, ptgs2

GO term: prostaglandin metabolic process
The chemical reactions and pathways involving prostaglandins, any of a group of biologically active metabolites which contain a cyclopentane ring due to the formation of a bond between two carbons of a fatty acid. They have a wide range of biological activities.
Identifier: GO:0006693
Synonyms: prostaglandin metabolism
Parent terms: is a prostanoid metabolic process
Child terms with annotated genes: prostaglandin biosynthetic process (7)
